positive regulation of mitotic sister chromatid arm separation
Candida dubliniensis CD36, Gene Ontology annotations

Any process that activates or increases the frequency, rate or extent of mitotic sister chromatid arm separation.

Identifier: GO:1905824
Synonyms: up regulation of mitotic sister chromatid arm separation; up-regulation of mitotic sister chromatid arm separation; upregulation of mitotic sister chromatid arm separation
Parent terms: is a positive regulation of mitotic sister chromatid separation; is a regulation of mitotic sister chromatid arm separation
Regulates: positively regulates mitotic sister chromatid arm separation
Aspect: biological process
Evidence codes: IEA electronic annotation

Genes annotated directly (1):
- IPL1 (aurora kinase): acts upstream of or within, IEA
